# oxidoreductase activity, acting on paired donors, with incorporation or reduction of molecular oxygen, reduced flavin or flavoprotein as one donor, and incorporation of one atom of oxygen (GO:0016712)

Organism: Danio rerio
Source: FishEnrichr library GO Molecular Function 2018
Set type: genes annotated to a Gene Ontology molecular function

Genes (41):
cyp2aa8, cyp2ae1, cyp2n13, cyp2k6, cyp2aa12, cyp2v1, cyp2k18, cyp2k16, cyp2aa4, cyp2p8, cyp2k19, cyp2k31, cyp2k20, cyp2aa1, cyp2aa3, cyp2aa11, cyp2u1, cyp2p7, cyp2p6, cyp2aa2, cyp2x9, cyp2k22, cyp2k21, cyp2k8, cyp2x6,
cyp2y3, cyp2x10, cyp2p9, cyp2p10, cyp2x8, cyp2ad3, cyp2aa7, cyp2aa9, cyp2x7, si:zfos-411a11, cyp2ad2, cyp2k17, cyp2x12, cyp2ad6, cyp2j20, cyp2r1
